extracellular matrix-cell signaling (GO:0035426)
Mus musculus, miEAA, GO Annotations indirect mature

microRNAs (3):
- mmu-miR-31-5p
- mmu-miR-184-3p
- mmu-miR-19a-3p
